chemokine activity (GO:0008009)
Homo sapiens, miEAA, GO Annotations indirect mature

microRNAs (372):
hsa-let-7a-5p, hsa-let-7b-5p, hsa-let-7c-5p, hsa-let-7d-5p, hsa-let-7e-5p, hsa-let-7f-5p, hsa-let-7g-3p, hsa-let-7g-5p, hsa-let-7i-5p, hsa-miR-1-3p, hsa-miR-1-5p, hsa-miR-100-3p, hsa-miR-106a-5p, hsa-miR-106b-5p, hsa-miR-10a-5p, hsa-miR-1199-5p, hsa-miR-1208, hsa-miR-1226-3p, hsa-miR-1228-3p, hsa-miR-1231, hsa-miR-1236-3p, hsa-miR-1237-3p, hsa-miR-124-3p, hsa-miR-1248, hsa-miR-1249-5p,
hsa-miR-125a-5p, hsa-miR-126-3p, hsa-miR-126-5p, hsa-miR-1262, hsa-miR-1265, hsa-miR-1271-5p, hsa-miR-1273h-5p, hsa-miR-1277-5p, hsa-miR-128-3p, hsa-miR-1285-3p, hsa-miR-1294, hsa-miR-130b-5p, hsa-miR-1321, hsa-miR-135b-3p, hsa-miR-137-3p, hsa-miR-140-3p, hsa-miR-146a-5p, hsa-miR-148b-3p, hsa-miR-149-3p, hsa-miR-155-3p, hsa-miR-155-5p, hsa-miR-15a-5p, hsa-miR-17-5p, hsa-miR-181a-5p, hsa-miR-181b-5p,
hsa-miR-181c-5p, hsa-miR-181d-5p, hsa-miR-182-5p, hsa-miR-186-3p, hsa-miR-186-5p, hsa-miR-190a-3p, hsa-miR-192-5p, hsa-miR-193b-3p, hsa-miR-195-5p, hsa-miR-196a-3p, hsa-miR-200c-5p, hsa-miR-202-3p, hsa-miR-203a-3p, hsa-miR-204-5p, hsa-miR-206, hsa-miR-20a-5p, hsa-miR-20b-5p, hsa-miR-21-5p, hsa-miR-214-3p, hsa-miR-215-5p, hsa-miR-221-3p, hsa-miR-223-3p, hsa-miR-2277-3p, hsa-miR-2278, hsa-miR-23a-3p,
hsa-miR-24-3p, hsa-miR-25-3p, hsa-miR-2681-3p, hsa-miR-26b-5p, hsa-miR-27b-3p, hsa-miR-27b-5p, hsa-miR-28-5p, hsa-miR-302a-3p, hsa-miR-302a-5p, hsa-miR-302b-3p, hsa-miR-302c-3p, hsa-miR-302d-3p, hsa-miR-302e, hsa-miR-3065-5p, hsa-miR-30a-5p, hsa-miR-30b-3p, hsa-miR-30b-5p, hsa-miR-30c-1-3p, hsa-miR-30c-2-3p, hsa-miR-30c-5p, hsa-miR-30d-5p, hsa-miR-30e-5p, hsa-miR-31-5p, hsa-miR-3120-5p, hsa-miR-3122,
hsa-miR-3124-3p, hsa-miR-3126-5p, hsa-miR-3133, hsa-miR-3139, hsa-miR-3150b-3p, hsa-miR-3161, hsa-miR-3175, hsa-miR-3187-5p, hsa-miR-3191-5p, hsa-miR-3192-5p, hsa-miR-3202, hsa-miR-325, hsa-miR-329-3p, hsa-miR-335-5p, hsa-miR-34a-5p, hsa-miR-34c-5p, hsa-miR-3529-3p, hsa-miR-3609, hsa-miR-362-3p, hsa-miR-3655, hsa-miR-3664-5p, hsa-miR-3667-5p, hsa-miR-3672, hsa-miR-3685, hsa-miR-3688-3p,
hsa-miR-3689a-3p, hsa-miR-3689b-3p, hsa-miR-3689c, hsa-miR-369-3p, hsa-miR-3692-5p, hsa-miR-372-3p, hsa-miR-373-3p, hsa-miR-374a-5p, hsa-miR-374b-5p, hsa-miR-383-3p, hsa-miR-384, hsa-miR-3913-5p, hsa-miR-3919, hsa-miR-3929, hsa-miR-3976, hsa-miR-410-3p, hsa-miR-4269, hsa-miR-4270, hsa-miR-4284, hsa-miR-4288, hsa-miR-4292, hsa-miR-4308, hsa-miR-4316, hsa-miR-4426, hsa-miR-4434,
hsa-miR-4438, hsa-miR-4441, hsa-miR-4458, hsa-miR-4464, hsa-miR-4478, hsa-miR-448, hsa-miR-449a, hsa-miR-449b-5p, hsa-miR-4500, hsa-miR-450a-1-3p, hsa-miR-4511, hsa-miR-4514, hsa-miR-4516, hsa-miR-4522, hsa-miR-4533, hsa-miR-4537, hsa-miR-454-3p, hsa-miR-454-5p, hsa-miR-455-3p, hsa-miR-4640-5p, hsa-miR-4647, hsa-miR-4659a-3p, hsa-miR-4659b-3p, hsa-miR-4662b, hsa-miR-4663,
hsa-miR-4677-3p, hsa-miR-4685-5p, hsa-miR-4692, hsa-miR-4701-3p, hsa-miR-4711-3p, hsa-miR-4716-3p, hsa-miR-4722-5p, hsa-miR-4723-5p, hsa-miR-4726-5p, hsa-miR-4728-5p, hsa-miR-4729, hsa-miR-4731-5p, hsa-miR-4735-5p, hsa-miR-4739, hsa-miR-4742-5p, hsa-miR-4748, hsa-miR-4753-3p, hsa-miR-4756-3p, hsa-miR-4756-5p, hsa-miR-4764-5p, hsa-miR-4768-3p, hsa-miR-4768-5p, hsa-miR-4775, hsa-miR-4778-3p, hsa-miR-4784,
hsa-miR-4793-3p, hsa-miR-4797-5p, hsa-miR-4798-3p, hsa-miR-4798-5p, hsa-miR-485-5p, hsa-miR-490-3p, hsa-miR-490-5p, hsa-miR-495-3p, hsa-miR-499a-3p, hsa-miR-499b-3p, hsa-miR-5010-3p, hsa-miR-5011-5p, hsa-miR-508-5p, hsa-miR-5087, hsa-miR-5089-5p, hsa-miR-5093, hsa-miR-511-5p, hsa-miR-512-3p, hsa-miR-5189-5p, hsa-miR-518a-5p, hsa-miR-5190, hsa-miR-519d-3p, hsa-miR-520a-3p, hsa-miR-520b-3p, hsa-miR-520c-3p,
hsa-miR-520d-3p, hsa-miR-520e-3p, hsa-miR-520g-3p, hsa-miR-520h, hsa-miR-526b-3p, hsa-miR-532-5p, hsa-miR-542-3p, hsa-miR-548ac, hsa-miR-548ae-3p, hsa-miR-548ah-3p, hsa-miR-548ah-5p, hsa-miR-548aj-3p, hsa-miR-548am-3p, hsa-miR-548ao-3p, hsa-miR-548aq-3p, hsa-miR-548au-3p, hsa-miR-548b-3p, hsa-miR-548bb-3p, hsa-miR-548d-3p, hsa-miR-548h-3p, hsa-miR-548j-3p, hsa-miR-548m, hsa-miR-548x-3p, hsa-miR-548z, hsa-miR-550a-3p,
hsa-miR-5582-3p, hsa-miR-5589-5p, hsa-miR-5688, hsa-miR-5692b, hsa-miR-5692c, hsa-miR-5694, hsa-miR-5696, hsa-miR-5698, hsa-miR-5703, hsa-miR-578, hsa-miR-590-3p, hsa-miR-592, hsa-miR-593-3p, hsa-miR-605-5p, hsa-miR-6071, hsa-miR-6072, hsa-miR-6077, hsa-miR-6079, hsa-miR-612, hsa-miR-616-3p, hsa-miR-6165, hsa-miR-619-5p, hsa-miR-625-5p, hsa-miR-628-3p, hsa-miR-632,
hsa-miR-6499-3p, hsa-miR-6504-3p, hsa-miR-6506-5p, hsa-miR-6508-3p, hsa-miR-6512-3p, hsa-miR-6513-5p, hsa-miR-6515-3p, hsa-miR-6516-5p, hsa-miR-656-3p, hsa-miR-661, hsa-miR-665, hsa-miR-6715b-5p, hsa-miR-6720-5p, hsa-miR-6728-3p, hsa-miR-6731-5p, hsa-miR-6736-5p, hsa-miR-6740-3p, hsa-miR-6742-3p, hsa-miR-6751-3p, hsa-miR-6751-5p, hsa-miR-6752-5p, hsa-miR-6754-5p, hsa-miR-6758-5p, hsa-miR-6760-3p, hsa-miR-6760-5p,
hsa-miR-6765-3p, hsa-miR-6770-5p, hsa-miR-6776-5p, hsa-miR-6779-5p, hsa-miR-6780a-5p, hsa-miR-6785-5p, hsa-miR-6788-5p, hsa-miR-6791-5p, hsa-miR-6794-5p, hsa-miR-6795-5p, hsa-miR-6797-5p, hsa-miR-6798-5p, hsa-miR-6799-5p, hsa-miR-6803-5p, hsa-miR-6807-5p, hsa-miR-6817-3p, hsa-miR-6818-3p, hsa-miR-6825-5p, hsa-miR-6833-3p, hsa-miR-6835-3p, hsa-miR-6835-5p, hsa-miR-6837-5p, hsa-miR-6842-5p, hsa-miR-6849-3p, hsa-miR-6853-5p,
hsa-miR-6856-5p, hsa-miR-6860, hsa-miR-6864-3p, hsa-miR-6868-3p, hsa-miR-6870-5p, hsa-miR-6873-3p, hsa-miR-6875-5p, hsa-miR-6878-5p, hsa-miR-6883-5p, hsa-miR-6884-5p, hsa-miR-6887-5p, hsa-miR-6888-3p, hsa-miR-6891-3p, hsa-miR-6895-3p, hsa-miR-7-5p, hsa-miR-708-5p, hsa-miR-7106-5p, hsa-miR-7110-3p, hsa-miR-7110-5p, hsa-miR-7111-5p, hsa-miR-7113-5p, hsa-miR-7151-3p, hsa-miR-7152-3p, hsa-miR-744-5p, hsa-miR-765,
hsa-miR-766-3p, hsa-miR-766-5p, hsa-miR-767-5p, hsa-miR-769-5p, hsa-miR-7703, hsa-miR-7845-5p, hsa-miR-7850-5p, hsa-miR-7851-3p, hsa-miR-7977, hsa-miR-8063, hsa-miR-8085, hsa-miR-8485, hsa-miR-873-3p, hsa-miR-887-5p, hsa-miR-9-5p, hsa-miR-92a-3p, hsa-miR-93-3p, hsa-miR-93-5p, hsa-miR-939-3p, hsa-miR-942-5p, hsa-miR-96-5p, hsa-miR-98-5p
